microRNA set: muscle myosin complex
Species: Homo sapiens
Database: miEAA, miRPathDB GO Cellular component mature

microRNAs (2):
- hsa-miR-3179
- hsa-miR-23a-3p
